microRNA family: let-7-5p/miR-98-5p
Species: Mus musculus
Database: TargetScan Mouse
Method: predicted from conserved seed matches in 3' UTRs; 8mer sites are usually the strongest, then 7mer-m8 and 7mer-A1

Predicted targets whose best site is 7mer-1a (310):
Abhd17c, Abl2, Actr2, Acvr2a, Adamts14, Adcy9, Adipor2, Agap1, Ago1, Ago4, AI606181, Angptl2, Ankrd52, Appbp2, Arhgap32, Ark2c, Arl5a, Arl5b, Armc8, Asap1, Atg16l1, Atp2b4, Atxn1, Atxn7l3b, B3gat1,
Bahd1, Bcap29, Bcl6, Bcl7a, Bltp3a, Brd3, Bsn, Btbd3, Btg2, Cacna1d, Cacna1e, Calm1, Caln1, Cap1, Cap2, Caskin1, Ccnd1, Ccnd2, Cd164, Cd276, Cdk6, Cdyl, Cecr2, Celf1, Cep164,
Cep85l, Cert1, Chd7, Chd9, Chst3, Chsy3, Cilk1, Cirsr, Cnot2, Cnot6l, Col15a1, Col4a1, Col4a2, Col4a5, Cpeb2, Cpeb3, Cpeb4, Cped1, Crem, Crk, Crtap, Csnk2a1, Cyb561d1, Cyth3, Ddost,
Dennd11, Dlc1, Dmp1, Dnaaf9, Dnajb14, Dnajb9, Dnajc1, Dpysl3, Dst, Dusp1, Dusp16, Dusp4, Dusp7, Dyrk2, Dzip1, Egln2, Eif5b, Entrep2, Epha3, Epha4, Fam135a, Fam43a, Farp1, Fbxo30, Fgf5,
Fgf6, Fhip2b, Fndc3b, Frk, Fsd2, Gabpa, Gabra6, Galnt2, Garem1, Gdpd1, Ghr, Gm20388, Golga4, Golph3, Gpc4, Gpcpd1, Gramd1b, Gramd1c, Gramd2b, Grik2, Grin2b, Grin3a, Gtf2i, Hand2, Has2,
Hdgfl3, Heatr5b, Hectd2, Hipk2, Hk2, Hnrnpa1, Hoxa9, Iars1, Idh2, Iglon5, Ikzf2, Il10, Il6ra, Ino80d, Inpp5a, Itsn1, Kcnc2, Kcng3, Kcnq4, Kdm3a, Kif2a, Kpna1, Lbh, Lcor, Leprotl1,
Limd1, Loxl4, Lrfn4, Luc7l3, Mapk9, Mbtd1, Med6, Mef2c, Meis1, Meis2, Mex3a, Mga, Mllt10, Mmp11, Mnt, Mob4, Mon2, Mosmo, Msi2, Mtpn, Mvb12b, Mxd4, Mycl, Mycn, Mycs,
Myl12a, Myrip, Nab1, Ncor1, Nefm, Nek9, Nfxl1, Ngly1, Nid2, Nipal4, Npepl1, Nrk, Numbl, Ostf1, Otof, P4ha2, Panx2, Pax3, Pcdh20, Peg10, Pgrmc1, Phactr2, Pik3ip1, Pkn2, Plekho1,
Pmaip1, Poglut1, Pogz, Pou2f1, Ppara, Ppargc1a, Ppargc1b, Ppp3ca, Pptc7, Prdm1, Prdm11, Prr14l, Purb, Pxdn, Pygo2, Rab30, Rab8b, Ralgps1, Rbfox1, Rbfox2, Rcn1, Reep1, Rgs8, Rgs9bp, Rnf217,
Rnf38, Rnf44, Rnf8, Ro60, Rorc, Rragd, Samtor, Sbk1, Scyl3, Sec14l1, Senp2, Senp5, Septin11, Sh2b3, Skida1, Slc16a9, Slc25a4, Slc30a4, Slc36a1, Slc38a9, Slc6a15, Slc7a14, Slc9a9, Slco5a1, Snap23,
Snx5, Sox6, Srek1, Srek1ip1, Srgap3, Stab2, Stard13, Stk24, Strbp, Stxbp5, Styx, Surf4, Syt1, Syt2, Tab2, Taf4b, Tecpr2, Tenm2, Tet2, Tex261, Thbs1, Thoc2, Tln1, Tlnrd1, Tmc7,
Tmem233, Tmem65, Tmtc3, Tmx4, Trhde, Trib1, Trib2, Trim33, Trpc7, Trpm6, Tsc22d2, Tspan2, Tspan5, Tspear, Ttc14, Ubfd1, Ubxn4, Uggt1, Usp47, Usp49, Vash2, Vav3, Vcpip1, Vgll3, Vsnl1,
Wapl, Wasl, Wdfy2, Wdfy3, Xrn1, Ythdf3, Zbtb10, Zfp462, Zpld1, Zswim4

Predicted targets whose best site is 7mer-m8 (362):
Ergic1, Dpf2, Chp1, Acvr1b, Ero1a, Gnal, Tnik, Runx1t1, Rps6ka3, Itgb8, Slc25a27, Hook1, Klhl9, Plxna4, Ralb, Hmga1, Zfp318, Golga7, Ulk2, Hoxc11, Tcf7l1, Timm17b, Acer2, Sbno1, Zfp740,
Ubn2, Arhgap20, Gspt1, Tbx5, Ctif, Dgki, Zfp24, Chrd, Lcorl, Foxp2, Wnk3, Ttll6, Vcf1, Gsg1l, Kcnc3, Slc31a1, Smarcad1, Zfp641, Dipk2b, Pld3, Etnk1, Chd4, Brwd3, Plpp6, Mib1,
Ufl1, Fbxl14, Msantd3, Plagl2, Bend4, Gpr157, Nsd1, Cacfd1, Ltn1, Lmln, Rnf5, Dcaf15, Tmem41a, Ccnt2, Vangl2, Zfp341, Mbtps2, Klf14, Hdx, Piga, Eef2k, Snx30, Aak1, Rnf20, Tmem198b,
Limd2, Nat8l, Socs1, Ntmt2, Ppp1r16b, Eea1, Meis3, Ccny, Zfp697, Nkd1, Ppp2r2a, Napepld, Usp38, Nkap, Gga3, Arrdc4, Arid3b, Tia1, Swt1, Elk4, Cep135, Fbxo32, Bzw1, Stk40, Palm3,
Mgll, Ssh1, Gja8, Prlr, Slc5a6, E130308A19Rik, Klhl23, Spryd4, Zfp652, Crct1, Sp8, Slc8a2, Stox2, Smad2, Cyp46a1, Gng5, Kpna4, Pard6b, Slc4a4, Cry2, Tsc1, Rgs17, E2f5, Pbx3, Nme4,
Unc5a, Pgm2l1, Rab11fip4, Adamts20, Abcb9, Lgr4, Tmed5, Snx16, Sass6, Cpsf4, Dock3, Sdk1, Nova1, Katnbl1, Pitpnm3, Rsf1, Zbtb25, Tspan18, Scd2, Btbd9, Spred3, Dcx, Tmem121b, Sub1, Wnt1,
Ctns, Ap1s1, Map3k2, Dld, Slf2, Kremen1, Txlna, Spindoc, Rbpj, Pla2g15, E2f2, Col27a1, Cgnl1, Cnnm4, Rfx6, Espl1, Slc35c1, Gpr137, Zfp644, Rffl, Nceh1, Lpgat1, Abcg1, Rpusd2, Dlst,
Cacng4, Ccdc141, 0610030E20Rik, Cacnb4, Zfp2, Stat3, Tob2, Cish, Oprm1, Riok3, Klf9, Fndc3a, Aqp4, Atxn1l, Lmx1a, Usp32, Ccdc93, Zcchc3, Arid1b, Slk, Spata2, Nedd4l, Nme6, Slc10a7, Dhx57,
Cbfa2t3, Zfyve16, Cbx2, Lonrf3, Bbx, Pdp2, Pld5, Cercam, Snn, Gbp7, Ctf2, Phf8, Carnmt1, Slitrk5, Zfp354b, Cask, Epc2, Dlgap1, Tusc2, Socs7, Edem1, Dnal1, Pnkd, Mlxip, Pdgfb,
Pcyt1b, Cd86, Lypla1, Atp8b4, Rab40c, Otud7a, Sfmbt1, Taok1, Srr, Hoxd1, Cdin1, Akap6, Clasp2, Mab21l3, Kcnc1, Rufy3, Arl4d, Mgat4a, Pbx1, Polr3d, Ints6l, Zfp354a, Lratd2, Bin3, Csrnp3,
Tarbp2, Zbtb5, Nlk, Matcap1, Gpr63, B3gat3, Slamf6, Myorg, Cmah, Zbtb26, Smarcc1, Ugcg, Rnf39, Cpm, Elf4, Diaph2, Rab6b, Klhl13, Limk2, Rrp1b, Scube3, Lgr6, Naa30, Gatm, Cnppd1,
Zfp282, Eogt, Usp24, Lmbrd2, Eda, Msn, Nras, Med8, Rasl10b, Eif4g2, Aven, Mief1, Osbpl3, Dyrk1a, Pias4, Ppp1r12b, Kcnj3, Slc26a9, Slc25a24, Rgs16, Sgcd, Galnt15, Ergic2, Rtl1, D630045J12Rik,
Bloc1s6, Clp1, Zfp710, Rdh10, Cdc14b, Slc45a4, Prkab2, Mef2d, Exoc5, Arhgef15, Scrt2, Zfp512b, Fndc10, Grpel2, Col1a1, Rspo2, Myo1f, Lrrc8b, Col14a1, Apba1, Cep120, Samd12, Lrrc20, Ikbke, Loricrin,
Nxt2, Tead3, Mdfi, Zfp516, Elovl4, Abcc10, Ncoa3, Sox13, Bzw2, Pbx2, Gpatch2, Tnfaip3, Braf, Col24a1, Cdc25a, Stimate, Hectd4, Rab15, Plcxd2, Cpd, Fgf23, Pcp4l1, Prss22, Cadm2, Dapk1,
Slc20a1, Abhd11, Letmd1, Txn2, Adamts5, Trim41, Ddn, St8sia1, Vps26b, Etnk2, Glrx, Scn5a

Predicted targets whose best site is 8mer (403):
Uhrf2 Dagla Rrm2 Cpeb1 Slc60a1 Stx3 Faxc Frem2 Klf8 Lsm11 Utrn Plpp5 Sec14l5 Arid3a Psors1c2 Prmt2ip Aen Ankrd49 Map3k1 Lin28a Slc5a9 Kif18a Pappa Col5a2 Cldn12
Tgfbr1 Gpatch3 Kif21b Pla2g3 Pacs2 Suv39h2 Acvr1c Skil Homer2 Dnase1l2 Smug1 Chic2 Mycbp Dcun1d3 Prpf38b Hoxb1 Pdpr 5031439G07Rik Scn11a Helz Adrb2 Thoc1 Yaf2 Fzd3 Zswim5
Adamts12 Fras1 Col1a2 Gpr132 Tet3 Fsd1l Mapk8 Golga7b Gxylt1 Nek3 Hoxa1 Gpr26 Cers3 Xkr8 Cemip2 Ccnf Fstl4 Gale Prkar2a Tmprss2 Dvl3 Tnfrsf1b Gm11149 Cd200r1 Ercc6
Srd5a3 Nphp3 Klhdc8b Rnf170 Lvrn Igf2bp1 Nemp1 Map4k4 Clpb Dusp22 Tnfaip8l3 Msr1 Mtdh Dlgap4 Ttl Khsrp Gm13889 Pde12 Fgf4 Cntrl Rasgrp1 Acsl6 Gpr156 Taf9b 9930012K11Rik
Syncrip Gipc1 Sema4f Ptafr Arid3c Zdhhc23 Adamts15 Plxnc1 Zfp583 Hmbox1 Sesn3 Ccnj Acot11 Entpd7 Nupr1 Sall3 Gpr45 Zbtb16 Slc25a18 Irs2 Arhgef38 Hic2 Tmppe Adrb1 Or1p1c
Lingo2 Ints2 Oxa1l Mxd1 Gm527 Ptchd4 Psd3 Hlf Gabbr2 Tmprss11f Olr1 Best2 Zfp385c Hif3a Lrig2 Lrrc58 Ahctf1 Egr3 Bcat1 Chic1 Slc2a12 Bcl7c Gm17349 Srgap1 Qars1
Rimoc1 Casp3 Otud5 Gdf6 Syt7 Slc30a1 Prrg3 Rab2b Cpa4 Abcc5 Klhl6 Slc29a3 Map4k3 Fbxl22 Thrb Ddi2 Ppm1f Atg4b Dmd Onecut1 Zfp689 Tgfbr3 Hand1 Elp1 Galm
Cdh18 Rasgrf2 Fgf11 Fasl Lalba Ago2 Tomt Sppl2b Nlrc5 Lin28b Gnptab Usp12 Zfyve26 B4gat1 Kctd21 Serf2 Plekhg6 Rbms2 Bach1 Esr2 Xpot Ubxn10 Arhgap28 Adamts8 St6gal1
Rab3gap2 Parp8 Prdm5 Tram2 G3bp1 Stx17 Sall4 Parm1 Rbm38 Cdc34 Hdlbp Hmga2 Zc3hav1l Sema4g Igf1r Wdr37 Ntn1 Nr6a1 Zfp322a Tmod2 Fnip1 Lrp11 Ranbp2 Atpaf1 Fnip2
Yod1 Tgds Plxnd1 Igf2bp3 Lamp2 Wnt9b Pcdh19 Slc16a14 Nol4l Nynrin Tcta Prkaa2 Ptpru Ppt2 Kmt2e Golt1b Ctdspl2 Sec16b Slc6a5 Amer3 Fam184b Insr Esrrb Mfsd4b3-ps Ddx19b
Xkr7 Mdm4 Ankfy1 Socs4 Virma Gm7353 Ing3 Trabd Clcn5 Galnt1 Grid2ip Tma7 Gas7 Abcc6 Igdcc4 Edem3 Arpp19 Ammecr1l Ndst2 Gan Gfod1 Mapk6 Plekhh1 Smim3 Prrx1
Hip1 C1galt1 Prtg Pcgf3 Lingo1 Syt11 B3gnt7 Gprc5c Slc22a23 Ercc4 Pdzd8 Ptprd Gm45753 Fzd4 E2f6 Fbxl12 Marchf9 Arfgap2 Zbtb39 Ddx19a Fgd6 Cavin1 Kctd17 B3galt1 Klhl29
Ngf Sema4c Rictor Efhd2 Arhgef2 Marveld2 Chrna7 Dcun1d2 Col3a1 Rdx Slc10a6 Frmd4b Zfp275 Bcl2l1 Pag1 Medag Lbr Slc6a1 Kcnk18 Begain Cux1 Slc66a1 Plekha8 Liph Gcnt4
Htr4 Gpat4 Hycc2 Igdcc3 Mbd2 Dpp3 Lipt2 Trank1 Rtl9 Fign Igf1 Sack1g Zmat4 Saxo2 Onecut2 Mtres1 Xylt1 Ago3 Edn1 Nup155 Lrig3 Hif1an Wipi2 Styk1 Impg2
Tor1aip2 Ppp1r15b Nap1l1 Ppme1 Sestd1 Aass Atosb Ttll4 Ccr7 Rbms1 Snx6 Dtx2 Zfp202 Zfp280b Igf2bp2 Crb2 Slc8b1 Coil Slc12a9 Trim71 Fignl2 Greb1l Kmt2d Slc2a2 Cbx5
Tbkbp1 Vstm5 Sowaha Scn4b Adrb3 Gdap2 Agxt2 Onecut3 Cdv3 Tmem167 Pald1 Yy1 Ccdc71l Osmr Zfp281 Slc35d2 Masp1 Il13 Tmem231 Thrsp Tlr5 Ankrd28 Cdc34b Nhlrc3 Dtx4
Zc3h3 Trim67 Arsi
